Organism: Mus musculus
Source: RegNetwork

Targets (1053):
1700018B08Rik 1700025G04Rik 5031410I06Rik 5430421N21Rik 5930403N24Rik Aars1 Aatk Abcc5 Abcg4 Abhd13 Abl2 Abtb2 Acox1 Acsl1 Acsl4 Actr2 Acvr2a Adamts18 Adamts5 Adamtsl3 Adgrb1 Adgrl1 Adgrl2 Adissp Adm
Adrb2 Aff4 Ago1 Ago4 Agps Ahcyl2 Ahnak AI316807 AI837181 Ak4 Akap11 Akap7 Akap9 Akt3 Alox12 Alyref Amer1 Amotl1 Amotl2 Angel1 Angel2 Ank2 Ankfy1 Ankib1 Ankrd13b
Anks1 Ap2a1 Ap3b1 Ap3d1 Apln App Aqp11 Arcn1 Arf3 Arfgap2 Arhgap12 Arhgap20 Arhgap35 Arhgef9 Arid1b Arid4b Arih1 Arl2 Arl3 Arl8b Armcx2 Armcx6 Arpp21 Asf1b Ash1l
Asph Atf7ip2 Atg14 Atg9a Atmin Atp13a3 Atp1b4 Atp2b1 Atp2b2 Atp6v1a Atp6v1b2 Atp7a Atxn1l Atxn2 Atxn7l3 Atxn7l3b AU022751 Avl9 AW549877 Axin2 B3galt1 B4galt1 B4galt7 Bace1 Bach2
Bag4 Bag5 Baiap2 Baz2a BC003266 BC018242 Bckdk Bcl11a Bcl2 Bcl2l2 Bcl7a Bcr Bdnf Bfar Bicd1 Bicd2 Bloc1s6 Bmpr1a Bmpr1b Bmx Borcs6 Bptf Braf Bri3 Btaf1
Btg2 Btla Btnl2 Btrc C1ql3 C77370 Ca14 Cab39 Cabcoco1 Cacna1e Cacna2d1 Cacnb4 Cacul1 Cadm1 Calcr Calm1 Camkv Camsap2 Capn6 Capns1 Caprin1 Capza3 Card10 Card19 Carm1
Cask Caskin1 Casr Cbfa2t3 Cbx4 Cbx5 Cbx6 Cc2d1b Ccdc160 Ccdc28a Ccdc6 Ccn4 Ccnd1 Ccnd2 Ccnd3 Ccne1 Ccnj Ccnjl Ccnt2 Ccnyl1 Cd164 Cd28 Cd2ap Cd40 Cd59a
Cdc25a Cdc27 Cdc37l1 Cdc42ep2 Cdc42se2 Cdc6 Cdca4 Cdh11 Cdk12 Cdk17 Cdk5r1 Cdk8 Cds2 Cdv3 Cdx2 Cebpzos Cep152 Cfap45 Chac1 Chd5 Chd6 Chd9 Chek1 Chordc1 Ciapin1
Clasrp Cldn1 Cldn12 Cldn2 Clock Clpsl2 Clspn Cluh Cnih2 Cnksr2 Cnn1 Cnot1 Cnot2 Cntnap1 Cobll1 Col12a1 Col24a1 Colq Cops2 Cops7a Cops7b Cpd Cpeb2 Cpeb3 Cpne1
Crebl2 Crebrf Crem Crhbp Crk Crkl Crtac1 Crtc3 Csde1 Csf1 Csf3 Csrnp2 Cstdc1 Ctdspl Ctr9 Cul2 Cyp26b1 Dach1 Dcaf10 Dcaf5 Dcaf7 Dcbld2 Dclk1 Dcp1a Dctn5
Dcun1d4 Ddx1 Ddx19b Ddx3x Dedd Dennd1b Depdc1b Desi1 Dgka Dhdds Dixdc1 Dlc1 Dlk1 Dll1 Dll4 Dlst Dmtf1 Dmtn Dnaja2 Dnajc25 Dolpp1 Dop1b Dpf2 Dph3 Dsel
Dtna Dvl1 Dvl2 Dync1i1 Dyrk1b Dzip3 E2f3 E2f7 Eda Efnb1 Egln2 Ehhadh Eif2b5 Eif3a Eif4b Eif4e Eif4g2 Elac1 Elf5 Ell Elmo2 Elmod1 Emx1 En2 Enah
Entpd7 Entrep2 Epb41l4b Epha1 Epha7 Erc2 Erlin2 Erp29 Esrra Esrrg Etfrf1 Etnk1 Etv3 Extl3 Eya1 Ezh1 Faim Fam133b Fam171a2 Fam219b Fam78b Fam91a1 Fastk Fat3 Fbxl2
Fbxl20 Fbxo21 Fbxo27 Fbxo33 Fbxw7 Fchsd1 Fchsd2 Fcsk Fermt2 Fgf20 Fgf7 Fgfr1 Ficd Fkbp5 Fktn Fnbp1l Fndc8 Fnta Fosl1 Fosl2 Foxp2 Frmpd1 Fryl Fsd1 Fstl4
Fubp1 Furin G0s2 G2e3 Galnt5 Garem1 Gatad2a Gcc2 Get3 Gga2 Ghr Gigyf1 Git1 Glud1 Gna13 Gnai3 Gnal Golga1 Gorasp2 Gpatch8 Gpc6 Gpn1 Gpr137 Gpr153 Gpr174
Gpr63 Gpsm3 Gramd2b Grin1 Grm3 Grm7 Gse1 Gsk3b Gskip H3f3a Hapstr1 Has2 Hdgf Hectd4 Helz Hgf Higd1a Hipk1 Hira Hmga1 Hmga1b Hmga2 Hnf4g Hnrnpa1 Hnrnpa2b1
Hoxa10 Hoxa3 Hoxd10 Hs3st3b1 Hsd17b7 Hspa4l Hspg2 Htr4 Hus1 Hycc1 Ica1 Icmt Ifnk Ihh Il10ra Il25 Il7r Inpp5j Insr Ip6k1 Ipo7 Ippk Irak2 Irf2bpl Islr
Isoc1 Ist1 Itga10 Itgb4 Itpr1 Jade2 Jag1 Jarid2 Jun Kalrn Kank1 Katnb1 Kbtbd2 Kbtbd4 Kcna1 Kcnab1 Kcnc1 Kcnc2 Kcnc4 Kcnip1 Kcnj2 Kcnn4 Kcnq5 Kctd1 Kctd8
Kdr Kdsr Kif17 Kif1b Kif1c Kif21a Kif5a Kif5b Kif5c Kl Klc2 Klc4 Klhl18 Klhl26 Kmt2a Kmt2c Knop1 Kpna1 Krit1 Krt14 Ky Lalba Lamc1 Lats1 Lats2
Lcorl Lhfpl4 Lin28b Lipe Litaf Llgl2 Lman2l Lmod1 Lnpep Lonrf3 Lpp Lrig1 Lrig2 Lrp2 Lrp6 Lrrc58 Lrrfip2 Lrrn3 Lsm11 Lurap1l Luzp1 Ly6e Lypla2 Lyzl4 Macf1
Man2a1 Man2a2 Map2k1 Map3k3 Map3k4 Map4 Map7 Mapk1ip1l Mapk8 Mapk9 Mapkap1 Mapre1 Mbd3l1 Mdm4 Med1 Med13 Med26 Megf11 Mfn2 Mgat4a Mink1 Mknk1 Mlf2 Mllt6 Mmd
Mms22l Mnt Mob3b Mob4 Mov10 Mphosph9 Mras Msh2 Mtfr1l Mtm1 Mtmr3 Mtmr4 Myadm Myb Mylk Myo1c Myo5b Myt1l N4bp1 Naa15 Nap1l3 Nat8l Nav1 Ncf1 Ncs1
Nebl Necab3 Nectin1 Nf2 Nfatc3 Nfkb1 Nfyb Nisch Nlgn1 Nlrp4f Noazfp Nol4 Nol4l Nos1 Npr2 Nrarp Nrbp1 Nrn1 Nrp2 Nrxn1 Nsg1 Nt5dc3 Ntaq1 Nudt4 Nudt7
Nufip2 Nup188 Nup210 Nup50 Nxph1 Oas1g Ocrl Odz2 Odz3 Ogt Olfm3 Omg Onecut2 Osbpl7 Otub1 Otud4 Otud7b Otx1 P4htm Pacc1 Pafah1b1 Pafah1b2 Pak5 Pam Pappa
Pappa2 Parvb Pbx3 Pcbp4 Pcdh15 Pcdh17 Pcdha1 Pcdha10 Pcdha11 Pcdha12 Pcdha2 Pcdha3 Pcdha4 Pcdha5 Pcdha6 Pcdha7 Pcdha8 Pcdha9 Pcdhac1 Pcdhac2 Pcnx1 Pcsk5 Pdap1 Pdcd4 Pde1c
Pdia6 Pdik1l Pdk4 Pdlim5 Pdzd8 Pecam1 Peli2 Peli3 Pex13 Pex5 Phf13 Phf19 Phf20 Phf21a Phip Phkb Phlda3 Phlpp2 Pi4k2b Pi4kb Pias1 Pid1 Pik3r1 Pikfyve Pim1
Pip4p1 Pip4p2 Pisd Pitpna Pkdcc Pkib Pla2g15 Plch2 Pld3 Plekha1 Plekhh1 Plpp1 Plpp3 Plrg1 Plxna2 Plxnc1 Pnisr Pnma3 Pnpla6 Polr2h Polr3f Pom121 Ppfia2 Ppfia3 Ppig
Ppm1a Ppm1d Ppm1e Ppp1r11 Ppp1r12c Ppp2r1a Ppp2r1b Ppp2r5c Ppp3cb Ppp6c Ppp6r3 Prdm4 Prkar2a Prkg1 Prrc2c Pskh1 Psmd14 Psme3 Ptchd1 Pter Pth Pthlh Ptpn3 Ptpn4 Ptprd
Ptprj Ptprr Pwwp2b Pym1 Qki Rab11fip2 Rab14 Rab40b Rab4b Rab9b Rad23b Rad51d Rad9a Raf1 Ralgapb Ranbp3 Rap2c Rapgef1 Rapgef2 Rarb Rasef Rasgef1b Rasl12 Rassf2 Rassf5
Rassf8 Rbbp6 Rbfox2 Rbm6 Reck Reln Ret Retreg2 Retreg3 Rftn1 Rfx5 Rgp1 Ric8a Rictor Rlim Rnf10 Rnf111 Rnf125 Rnf138 Rnf144b Rnf24 Rnf41 Rnf43 Rnf5 Rnft1
Rock2 Rreb1 Rs1 Rsbn1 Rsf1 Rspo3 Rsrc2 Rtf1 Rtl3 Rtn1 Rubcnl Runx1t1 Rybp Sall1 Sall3 Sall4 Samd10 Samd8 Satb2 Scd1 Scg3 Scg5 Scn4b Scn8a Scoc
Sdf2 Sec24a Seh1l Sel1l3 Selenoi Sema3a Sema6d Septin11 Serbp1 Sesn1 Sestd1 Setd3 Sgk1 Sh3bgrl2 Sh3bp2 Sh3gl2 Sh3pxd2a Shcbp1 Shld1 Shoc2 Shroom1 Siah1a Siah1b Sidt2 Sik1
Sil1 Sinhcaf Sipa1l2 Six4 Six6 Ski Skor1 Slc10a7 Slc12a1 Slc12a2 Slc13a3 Slc20a2 Slc24a3 Slc25a22 Slc25a37 Slc2a3 Slc30a3 Slc35g1 Slc36a1 Slc39a10 Slc41a2 Slc4a4 Slc4a7 Slc4a8 Slc6a11
Slc6a4 Slc9a6 Slitrk6 Slpi Smad2 Smad3 Smad5 Smad7 Smarcd2 Smg7 Sms Smurf1 Smyd5 Snrk Snx11 Snx16 Snx27 Snx33 Sobp Socs6 Son Sos2 Sox5 Sox6 Spag7
Spcs2 Speer4a1 Speer4d Speg Spen Sprr2a1 Spry4 Spryd3 Spsb4 Sptbn2 Sptlc1 Spty2d1 Srpra Srrm4 Srsf11 Stk31 Stox2 Stradb Stx1a Stxbp1 Stxbp3a Stxbp5 Styx Sumo3 Supt16
Suz12 Syde1 Syde2 Syndig1 Syne1 Synj1 Synrg Sypl1 Syt4 Syvn1 Tab3 Tacc1 Tacstd2 Tada3 Taf15 Taf5 Taok1 Tarbp2 Tasp1 Tbl1xr1 Tbp Tbpl1 Tbx21 Tcaim Tcim
Tcta Tet3 Tex14 Tex26 Tfap2a Tfap2d Tfap4 Tgfbr3 Tgif2 Tle4 Tlk1 Tll1 Tmc1 Tmcc1 Tmed8 Tmem121b Tmem135 Tmem14a Tmem154 Tmem183a Tmem255a Tmem33 Tmem74b Tmem87a Tmem87b
Tnfaip1 Tnrc6b Togaram1 Top2a Tpm2 Tppp3 Tpt1 Trabd2b Traf3 Tram1 Trank1 Trdn Treml1 Trim2 Trim33 Trim35 Trip10 Trp53inp2 Trpc3 Tsc22d2 Tsc22d3 Tspan5 Tspan9 Tspyl2 Ttc14
Ttc21b Ttl Ttpal Tuba1a Tuba4a Tut7 Txlng Txnrd3 Ubap1 Ube2j1 Ube2q1 Ube2ql1 Ube2v1 Ube4b Ubfd1 Ubn2 Ubr3 Ubr4 Ubxn10 Umod Unc119b Unc80 Uqcc1 Usp12 Usp14
Usp19 Usp25 Usp42 Usp7 Usp9x Vamp1 Vamp8 Vapa Vapb Vat1 Vav2 Vegfa Vma21 Vps33b Vps37c Vstm2a Vwc2l Wap Wapl Wasl Wbp11 Wdr47 Wdr82 Wdtc1 Wee1
Whr1 Wnk3 Wnt3a Wnt7a Wnt8a Wsb1 Wwp1 Xkr4 Xpo7 Xpr1 Xrn2 Yipf6 Ypel3 Ythdc1 Ywhah Ywhaq Zbtb10 Zbtb34 Zbtb39 Zbtb43 Zbtb44 Zbtb9 Zcchc2 Zcchc3 Zer1
Zfhx3 Zfhx4 Zfp106 Zfp148 Zfp275 Zfp300 Zfp326 Zfp362 Zfp367 Zfp423 Zfp449 Zfp46 Zfp474 Zfp512 Zfp532 Zfp592 Zfp622 Zfp654 Zfp697 Zfx Zhx1 Zkscan1 Zkscan2 Zmat3 Zmym2
Zrsr2 Zswim3 Zyx

Regulator: mmu-miR-16-5p
